Gene list: Hemorrhagic Fever, Ebola
Species: Homo sapiens
Database: Harmonizome dataset HuGE Navigator Gene-Phenotype Associations
Set type: phenotype
Association: gene-phenotype associations by automated GWAS curation
Measurement: genetic association by text-mining

Genes (16):
KIR2DL1, KIR2DL2, KIR2DL3, KIR2DL4, KIR2DL5A, KIR2DL5B, KIR2DP1, KIR2DS1, KIR2DS2, KIR2DS3, KIR2DS4, KIR2DS5, KIR3DL1, KIR3DL2, KIR3DL3, KIR3DS1
